# S-methyltransferase activity

Organism: Homo sapiens
Source: Harmonizome dataset GO Molecular Function Annotations 2023
Set type: molecular function
Association: gene-molecular function associations from curated gene annotations
Measurement: association by literature curation

Catalysis of the transfer of a methyl group to the sulfur atom of an acceptor molecule. (Gene Ontology, GO_0008172)

Genes (8):
BHMT2, TPMT, BHMT, DNMT3A, KMT2A, ASMT, MTR, MGMT

Link: http://amigo.geneontology.org/amigo/term/GO:0008172
